# Chilton-Okur-Chung neurodevelopmental syndrome

Organism: Rattus norvegicus
Source: Rat Genome Database disease ontology annotations
Evidence codes: ISO sequence orthology

This disease is characterized mainly by global developmental delay with variably impaired intellectual development and occasional speech delay.

Genes annotated directly (1):
- Cdc42bpb (CDC42 binding protein kinase beta): ISO from OMIM; ISO from ClinVar PMID:25741868

Identifier: DOID:9007606
Synonyms: CDC42BPB-related disorder; CDC42BPB-related neurodevelopmental syndrome; CHOCNS
Parent terms: is a Neurodevelopmental Disorders
